GO term: regulation of Arp2/3 complex-mediated actin nucleation
Species: Rattus norvegicus
Database: Gene Ontology annotations
Description: Any process that modulates the frequency, rate or extent of actin nucleation mediated by the Arp2/3 complex and interacting proteins.
Identifier: GO:0034315
Parent terms: is a regulation of actin nucleation
Regulates: regulates Arp2/3 complex-mediated actin nucleation
Child terms with annotated genes: negative regulation of Arp2/3 complex-mediated actin nucleation (7); positive regulation of Arp2/3 complex-mediated actin nucleation (7)
Aspect: biological process
Evidence codes: IBA biological aspect of ancestor; IC inferred by curator; IDA direct assay; IEA electronic annotation; ISO sequence orthology

Genes annotated directly (3):
- Ap1ar (adaptor-related protein complex 1 associated regulatory protein): acts upstream of or within, ISO | involved in, IEA
- Arf1 (ARF GTPase 1): involved in, IDA PMID:23889934
- Coro1b (coronin 1B): involved in, IC (occurs in vascular associated smooth muscle cell; happens during lamellipodium morphogenesis; happens during smooth muscle cell chemotaxis) PMID:22619279

Genes annotated directly: involved in, IBA (6):
Arfip1 Arfip2 Brk1 Carmil3 Pick1 Rnh1

Further genes annotated to more specific terms (11):
Abi2, Ctnna2, Cyfip1, Dnai3, Fchsd2, Gmfb, Gmfg, Hip1r, Nckap1, Wasf1, Wasf3
